Gene list: Primary somatosensory area, mouth, layer 6a
Species: Mus musculus
Database: Enrichr library Allen Brain Atlas
Set type: genes expressed above or below the brain average in a brain structure
Resource: http://www.brain-map.org/

Up-regulated or higher (301):
Zfp637, Slitrk5, Ddx27, Pip4k2a, Gpcpd1, Tfam, Aggf1, P2rx7, Abl1, Urgcp, Gjb4, Pld4, Prkag1, Or56a3, Kcnk2, Slc22a23, Abcd2, Larp1, Apba3, Ppid, Nexn, Arfgef1, Hs3st2, Arhgap25, Dennd5b,
Rdh12, CCL21, Mon1b, Nagk, B4galt6, Npat, LOC100129361, Inppl1, Ralbp1, Kdm2a, Impg2, Dpy19l1, Adad1, Dock3, Rmnd1, Pkdrej, Gripap1, Fzd2, Foxo3, Clstn2, Mrpl4, Aco1, Pcdhb4, Lamb3, Stk35,
Serinc2, Ypel3, Pcnx2, Trim35, Pcsk9, Tarbp2, Mfsd11, Rhobtb2, Rnf8, Zfp366, C10ORF90, Amigo1, Batf2, Ccl4, Sgtb, Gbp5, C19ORF10, Slc49a4, Htr2a, Ncbp2, Ropn1l, Myo9b, Grip2, Ttc7, Kcnq5,
Sytl2, Gask1b, Ints7, Mllt3, Nanos2, Ptgs1, Zw10, Dtwd1, Btbd6, Psmc3, Myl4, Vmp1, Commd2, Grm3, Fam3c, Crnkl1, Tnfrsf8, Srms, Atf7, Exoc8, St6gal2, Fbxl3, Snrpb2, KIAA1715, Rnf24,
Fcer2a, Slc10a2, Cdh10, Tmem33, Rnf166, Evi2b, Rapgef1, Efhd2, Slx4, Flrt1, Fer, Ppm1l, Casz1, Adamts9, Kcnh7, Otos, Mrpl37, Wnt10a, Cd3e, Prpf38a, Trim26, Spire1, Lynx1, Acap3, Srr,
Bnip3, Hgs, Tmeff1, Samd7, Qtgal, Gdf1, Disc1, Tmem196, Srxn1, Kcnt2, Leng9, Cyrib, Clcn1, Mef2b, Lasp1, Gcc1, Prickle1, Rbsn, Trak2, Pgbd1, Cacnb4, Gng12, Rusc2, Satb2, Vps72,
Rrp15, Coq9, Igdcc3, Pcdhb12, Sumo1, Dstn, Pdlim7, C17ORF59, Tysnd1, Mnx1, Cd3d, Apbb1, Chmp1a, Hddc3, Med11, Dusp3, Dppa5a, Akirin1, C9ORF3, Rxrg, Il17ra, C6ORF203, Kcnj6, Rnf4, Sorcs1,
Ppt1, Qtman, Stub1, Rell1, Myof, Eloc, Gnl1, Ntm, Slc16a3, Gtf2h3, Mmadhc, St14, Slc30a7, Utp25, Cask, Znhit2, Iqgap2, Pou2f2, Wwc2, Ppfia3, Dkk2, Cyp1a2, Cxxc5, Naa25, C11ORF57,
Mrpl48, Cdipt, Asah1, Chsy3, Ddi2, Agk, Amdhd1, Kif7, Pir, Bag2, Tbrg1, Zmat5, Sel1l, Cdh18, Ide, Atg16l1, Alas2, Hdlbp, Irf5, Atxn7l3b, Zc3h6, Zfp647, Klk9, Grpr, Trim14,
Drp2, ZNF226, Bnip3l, Ece1, Cwh43, Klhl21, Clspn, Mmgt1, Afap1l1, Syt12, Dhx34, Phyh, Gfra2, Trim27, Satb1, Cep250, Ndfip2, Arl1, Ly6e, Camk2g, Rln3, Zfp687, Aurka, Bak1, Ptpn7,
Atoh8, Col19a1, Hao2, Fbxo33, Mri1, Ccdc81, Vps8, Ykt6, Ephb6, Bpnt1, Trpm6, Psmb6, Hoxb2, Clec7a, Fat3, Ndufc2, Clk2, Chac1, Kctd11, Lrrc57, Npepl1, Stac2, Timm22, Rufy4, Mocs2,
Commd4, Gas2l3, Adck1, Fgfr1op2, Pygl, Wdr4, Prph2, Smap1, Paics, Ncf2, Opn1sw, Sdk1, Polr2k, B3galt1, Ubxn6, Mapk10, Wnt9a, Myrip, Tyrobp, Irgq, Ppp1r35, Trmt61a, Marchf5, Pak5, Kif5c,
Tmem14a

Down-regulated or lower (300):
Abcc6, Actl7b, Actr5, Adam11, Adcy7, Agtrap, Agxt2, Ahcyl2, Ak8, Aldh9a1, Alppl2, Amigo2, Ankk1, Anxa2, Apeh, Apool, Aqp4, Arl10, Arrdc1, Asb9, Atp11a, Axin1, Baiap3, Bet1, Birc5,
Bpifa1, Btd, C11ORF94, C16ORF62, C17ORF74, C1ql2, C2, C22ORF23, Ccdc106, Ccdc137, Ccdc89, Ccl1, Ccne2, Ccrl2, Cd200r1, Cd69, Cd74, Cdc45, Cdh3, Cdkl4, Ces5a, Cgrrf1, Chpt1, Chrna9, Chtf18,
Cldn12, Clec14a, Clic6, Cln6, Clptm1l, Clrn3, Cmtm8, Col9a1, Colec10, Creb3l1, Crlf2, Crygd, Ctrc, Cyb561d2, Cyp26b1, Cyp2e1, CYP3A7, D2hgdh, Dach2, Decr1, Dkk4, Dlk1, Dnai7, Dpagt1, Dppa4,
Dpyd, Dpysl3, Dscc1, Eci1, Elf2, Elof1, Epyc, Exoc6, Exosc1, Ezr, Fam89b, Fbxl4, Fbxo36, Fhl1, Fmnl3, Folr2, Fos, Frrs1, Fscn3, Fzd8, G3bp1, Gabrp, Get1, Ghr, Gjb5,
Gli3, Glipr2, Glp1r, Glra1, Glra3, Glrx2, Gmps, Gnat1, Gpn3, Gpr22, Gsta3, Gsx2, Ngb, Gucy2f, Gzmk, Heatr6, Hdc, Higd1a, Hmgcs2, Hopx, Hormad1, Hoxb6, Htr2c, Ifi35, Igf2,
Ikzf2, Il13ra1, Il17rb, Il17rc, Il22ra1, Il27ra, Il4, Immp2l, Insl5, Iqcf5, Isl1, Itih3, Izumo3, Jarid2, Junb, Jund, Kcnd3, Kcnh8, Kdm4d, Kif6, Klkb1, Krt81, Krt84, Lcn9, Leo1,
Letmd1, Lhfpl3, Lhx4, Lilrb4a, Lmbr1l, Lmx1b, LOC730159, Lrig1, Lrrc3c, Mageb1, Magel2, Mapk15, Mapkap1, Masp2, Mfng, Mfsd2a, Mgmt, Cblif, Mki67, Mkrn1, Mlc1, Mmp15, Mmp7, Mogat1, Mrgpre,
Msx1, Myom3, N4bp2, Nbr1, Ncf4, Nek5, Nfil3, Notch2, Nr2e3, Odad4, Odf4, OR11A1, OR7C2, P2rx6, Pabpc4, Pafah1b3, Pank2, Pappa, Pcdhb1, Pdcl2, Pde1c, Pigt, Pik3ap1, Pla2g12a, Pla2g1b,
Pla2g7, Plcd1, Plek2, Poc1b, Ppih, Ppp2r2b, Ppp4c, Prrx2, Prss42, Rbpms2, Rcan3, Rec8, Rftn1, Rfx3, Rfx4, Rgs3, Rimklb, Rnase4, Rpusd4, Rsu1, Rtl4, Scara5, Sdc4, Sebox, Selenov,
Serping1, Sft2d2, Sh3tc1, Shd, Slamf9, Slc11a2, Slc13a3, Slc17a2, Slc17a6, Slc18a2, Slc1a7, Slc22a12, SLC22A24, Slc24a4, Slc25a24, Slc2a4, Slc39a12, Slc5a2, Slc5a3, Slc9a3, Smad6, Smpd2, Snx4, Sparc, Spink8,
Spint2, Sprr3, Ssbp1, Stat3, Styxl1, Styxl2, Sytl3, Tacr3, Tafa4, Taok2, Tbc1d25, Polk, Tespa1, Tex11, Tfpi, Tmem106c, Tmem14c, Tmem176a, Tmem47, Tmprss12, Tmx1, Tnfrsf13c, Tnip3, Tspan8, Tst,
Ttr, Tube1, Tulp4, Txnip, Ube2g2, Ubqlnl, Ucp2, Ung, Usp50, Vav1, Vegfd, Vpreb3, Vwce, Wdr31, Wnt2b, Wwtr1, Zbtb20, Zbtb41, Zfp263, Zfp423, Zfp521, ZNF566, ZNF627, Zng1, Zscan10
